# X-linked spermatogenic failure 3

Organism: Rattus norvegicus
Source: Alliance of Genome Resources disease annotations
Evidence codes: IEA electronic annotation

A spermatogenic failure characterized by asthenoteratozoospermia with multiple morphologic abnormalities of the flagella that has material basis in hemizygous mutation in the CFAP47 gene on chromosome Xp21.1.

Associated genes (1):
- Cfap47 (cilia and flagella associated protein 47): implicated via orthology, IEA based on CFAP47 (Hsa)

Identifier: DOID:0112274
Synonyms: SPGFX3
Parent terms: is a X-linked recessive disease; is a spermatogenic failure
